# skin development

Organism: Homo sapiens
Source: Harmonizome dataset GO Biological Process Annotations 2025
Set type: biological process
Association: gene-biological process associations from curated gene annotations
Measurement: association by literature curation

The process whose specific outcome is the progression of the skin over time, from its formation to the mature structure. The skin is the external membranous integument of an animal. In vertebrates the skin generally consists of two layers, an outer nonsensitive and nonvascular epidermis (cuticle or skarfskin) composed of cells which are constantly growing and multiplying in the deeper, and being thrown off in the superficial layers, as well as an inner vascular dermis (cutis, corium or true skin) composed mostly of connective tissue. (Gene Ontology, GO_0043588)

Genes (70):
- ABCA12 (ATP binding cassette subfamily A member 12)
- ABCB6 (ATP binding cassette subfamily B member 6 (LAN blood group))
- ACER1 (alkaline ceramidase 1)
- ADAM9 (ADAM metallopeptidase domain 9)
- AHDC1 (AT-hook DNA binding motif containing 1)
- AKR1C3 (aldo-keto reductase family 1 member C3)
- ANXA1 (annexin A1)
- ASAH1 (N-acylsphingosine amidohydrolase 1)
- ASCL4 (achaete-scute family bHLH transcription factor 4)
- ASPRV1 (aspartic peptidase retroviral like 1)
- ATP7A (ATPase copper transporting alpha)
- BCR (BCR activator of RhoGEF and GTPase)
- CASP3 (caspase 3)
- CDSN (corneodesmosin)
- CERS3 (ceramide synthase 3)
- CLIC4 (CLIC family member 4)
- COL1A1 (collagen type I alpha 1 chain)
- COL1A2 (collagen type I alpha 2 chain)
- COL3A1 (collagen type III alpha 1 chain)
- COL5A1 (collagen type V alpha 1 chain)
- COL5A2 (collagen type V alpha 2 chain)
- COL5A3 (collagen type V alpha 3 chain)
- CSTA (cystatin A)
- DACT2 (dishevelled binding antagonist of beta catenin 2)
- DHCR24 (24-dehydrocholesterol reductase)
- DLL1 (delta like canonical Notch ligand 1)
- DSPP (dentin sialophosphoprotein)
- EPHA2 (EPH receptor A2)
- EREG (epiregulin)
- ERRFI1 (ERBB receptor feedback inhibitor 1)
- EVPL (envoplakin)
- FLG (filaggrin)
- GATA6 (GATA binding protein 6)
- GRHL2 (grainyhead like transcription factor 2)
- ITGA3 (integrin subunit alpha 3)
- ITGA6 (integrin subunit alpha 6)
- ITGB4 (integrin subunit beta 4)
- IVL (involucrin)
- JAG1 (jagged canonical Notch ligand 1)
- KRT10 (keratin 10)
- KRT16 (keratin 16)
- KRT9 (keratin 9)
- LORICRIN (loricrin cornified envelope precursor protein)
- MBD4 (methyl-CpG binding domain 4, DNA glycosylase)
- OPN3 (opsin 3)
- PDGFA (platelet derived growth factor subunit A)
- PIP5K1A (phosphatidylinositol-4-phosphate 5-kinase type 1 alpha)
- PKD1 (polycystin 1, transient receptor potential channel interacting)
- POU2F3 (POU class 2 homeobox 3)
- PPP3CA (protein phosphatase 3 catalytic subunit alpha)
- RIPK4 (receptor interacting serine/threonine kinase 4)
- RYR1 (ryanodine receptor 1)
- S100A7 (S100 calcium binding protein A7)
- SCEL (sciellin)
- SLC2A10 (solute carrier family 2 member 10)
- SPRR1A (small proline rich protein 1A)
- SPRR1B (small proline rich protein 1B)
- SPRR2B (small proline rich protein 2B)
- SPRR2F (small proline rich protein 2F)
- SPRR2G (small proline rich protein 2G)
- SPRR3 (small proline rich protein 3)
- ST14 (ST14 transmembrane serine protease matriptase)
- TGM1 (transglutaminase 1)
- TGM3 (transglutaminase 3)
- TXNIP (thioredoxin interacting protein)
- UGCG (UDP-glucose ceramide glucosyltransferase)
- VPS33B (VPS33B late endosome and lysosome associated)
- WNT10A (Wnt family member 10A)
- WNT16 (Wnt family member 16)
- WNT5A (Wnt family member 5A)

Link: http://amigo.geneontology.org/amigo/term/GO:0043588
